Organism: Dictyostelium discoideum
Source: Gene Ontology annotations
Aspect: biological process
Evidence codes: IBA biological aspect of ancestor; IDA direct assay; IEA electronic annotation; IGI genetic interaction; IMP mutant phenotype; TAS traceable author statement

Genes annotated directly (13):
- DDB_G0292036 (hypothetical protein): involved in, IDA PMID:23576747; IBA
- DDB_G0292252 (hypothetical protein): involved in, IBA
- erkA (ERK subfamily protein kinase): acts upstream of or within, IGI with gpaE PMID:20019085
- erkB (ERK subfamily protein kinase): involved in, IMP (part of response to folic acid) PMID:9295311
- gpaE (G-protein subunit alpha 5): acts upstream of or within, IGI with erkA PMID:20079430 | involved in, IEA
- gpbA (G protein b): involved in, IBA
- gpgA (G-protein subunit gamma): involved in, TAS PMID:16962888; IEA; IBA
- grlL (G-protein-coupled receptor family 3 protein 11): involved in, IDA PMID:26906738; IEA; IBA
- ndkC-1 (NDP kinase): acts upstream of or within, IMP PMID:8389692
- ndkC-2 (NDP kinase): acts upstream of or within, IMP PMID:8389692
- pikA (phosphatidylinositol-4,5-diphosphate 3-kinase): acts upstream of or within, IMP PMID:16267269
- pikB (phosphatidylinositol-4,5-diphosphate 3-kinase): acts upstream of or within, IMP PMID:16267269
- rpkA (G-protein-coupled receptor family protein): acts upstream of or within, IGI with gpaA PMID:17481898 | involved in, IEA

Genes annotated directly: involved in, IEA (39):
carA-1, carA-2, carB, carC, carD, crlB, crlC, crlD, crlE, crlG, DDB_G0269620, DDB_G0274863, DDB_G0277895, DDB_G0278163, DDB_G0278213, DDB_G0284819, DDB_G0284821, DDB_G0285941, DDB_G0287015, DDB_G0291340, fslF, gbqA, gpaA, gpaB, gpaC,
gpaD, gpaF, gpaG, gpaH, gpaI, gpaJ, gpaK, gpaL, grlE, grlP, grlQ, grlR, lrlA, spnA

Genes annotated directly: involved in, IEA; IBA (12):
- grlH (G-protein-coupled receptor family 3 protein 8)
- grlB (G-protein-coupled receptor family 3 protein 2)
- grlC (G-protein-coupled receptor family 3 protein 3)
- grlM (G-protein-coupled receptor family 3 protein 12)
- grlA (G-protein-coupled receptor family 3 protein 1)
- grlN (G-protein-coupled receptor family 3 protein 13)
- grlD (G-protein-coupled receptor family 3 protein 4)
- grlO (G-protein-coupled receptor family 3 protein 14)
- grlG (G-protein-coupled receptor family 3 protein 7)
- grlF (G-protein-coupled receptor family 3 protein 6)
- grlJ (G-protein-coupled receptor family 3 protein 9)
- grlK (G-protein-coupled receptor family 3 protein 10)

Further genes annotated to more specific terms (77):
acaA, adprt1A, arcD, cafA, cfaD, cnrN, cpiA, crlA, crlF, ctnA, ctxA, ctxB, cutc, dagA, DDB_G0270016, DDB_G0273285, DDB_G0273795, DDB_G0277115, DDB_G0281723, DDB_G0281891, DDB_G0283015, DDB_G0284029, DDB_G0284321, DDB_G0286947, DDB_G0287723,
DDB_G0288147, DDB_G0292412, DDB_G0293176, DG1106, dgkA, dhkA, dhkK, dia2, dscE, fttB, gbfA, GP138B, gskA, gtaC, gtaM, hd, ifkA, iplA, lis1, lst8, mfeA, mlkA, pakD, pdeD, pdeE,
pdsA, piaA, pikH, PIPkinA, pkaC, pkaD, pkaR, pkbA, plaA, pspA, pten, qkgA-1, qkgA-2, racC, rasC, rasD, rasG, rblA, rckA, scrA, sort1, srfB, tgrB1, torA, xpo6,
yakA, zakA

GO term: G protein-coupled receptor signaling pathway
The series of molecular signals initiated by a ligand binding to its receptor, in which the activated receptor promotes the exchange of GDP for GTP on the alpha-subunit of an associated heterotrimeric G-protein complex. The GTP-bound activated alpha-G-protein then dissociates from the beta- and gamma-subunits to further transmit the signal within the cell. The pathway begins with receptor-ligand interaction, and ends with regulation of a downstream cellular process. The pathway can start from the plasma membrane, Golgi or nuclear membrane.
Identifier: GO:0007186
Synonyms: G protein coupled receptor protein signaling pathway; G protein coupled receptor protein signalling pathway; G-protein coupled receptor protein signal transduction; G-protein coupled receptor protein signaling pathway; G-protein coupled receptor signalling pathway; G-protein-coupled receptor protein signalling pathway
Parent terms: is a signal transduction
Child terms with annotated genes: adenylate cyclase-modulating G protein-coupled receptor signaling pathway (71); phospholipase C-activating G protein-coupled receptor signaling pathway (1); G protein-coupled chemorepellent receptor signaling pathway (40)
